delayed intramembranous bone ossification
Mus musculus (genes given as human orthologs), Harmonizome dataset MPO Gene-Phenotype Associations

late onset of bone formation in bones that form without a cartilaginous intermediate including the cranium and clavicle (Mammalian Phenotype Ontology, MP_0003420)

Link: http://www.informatics.jax.org/searches/Phat.cgi?id=MP:0003420
Set type: phenotype
Association: gene-phenotype associations from phenotyping studies of knockout mice
Measurement: association by various assays depending on phenotype

Genes (18):
THRA, DLX5, SUCO, SIK3, GJA1, STAG1, FGFR2, ALKBH1, FUZ, TMEM107, AMER1, FGF18, NIPBL, LRP6, PKD1, RUNX2, SP3, FGFRL1
